Organism: Homo sapiens
Source: Comparative Toxicogenomics Database

Marker or mechanism genes (3):
- ITGB2 (integrin subunit beta 2): PMID 9653089
- LAMA3 (laminin subunit alpha 3): PMID 12915477
- PEPD (peptidase D): PMID 16470701

Therapeutic target genes (1):
- NGF (nerve growth factor): PMID 24244623

Disease: Skin Ulcer
Identifier: MESH:D012883
